Organism: Mus musculus
Source: miEAA, miRTarBase mature

microRNAs (10):
mmu-miR-129-1-3p, mmu-miR-129-2-3p, mmu-miR-1896, mmu-miR-290a-5p, mmu-miR-292a-5p, mmu-miR-3059-5p, mmu-miR-3064-5p, mmu-miR-3085-3p, mmu-miR-3087-3p, mmu-miR-3470a

microRNA set: Lrrc14b
